Organism: Homo sapiens
Source: ChEA3 tissue library, heart
Content: genes co-expressed with the factor in samples of this tissue

Co-expressed genes (300):
GPR50, OTX1, FOLR1, ENO1P2, PGLYRP4, INSM1, ZBTB39, NKX3-1, RSL24D1P8, AP000563.2, GPR179, PRSS3P2, INHBE, ZFHX2, PRSS1, RP11-8P13.1, KRT18, BPIFA1, PRIM1, TXNP5, RP11-129B9.1, RP11-501C14.7, BNIP3P27, LRRN1, ISL1,
ITLN2, AGKP1, LSM12P1, RDH12, ACTL8, JTBP1, SLC2A3, GPR19, WFDC2, RPS3AP34, SKA1, TET3, KLF3P1, DRC2, CSNK2A2, RP11-8H2.1, NRP2, RP11-107F6.4, NOL4, RPS3AP43, H2AZ1, CTC-421K24.1, GLI2, LYPD6, RRM2,
CIT, NEMP1, PRDM1, SLC6A2, RAD51AP1, PHGDH, ENPP7P5, H2AC16, TRIM71, FGD6, RP11-62J1.3, CBLN2, SLC10A4, COL2A1, RP11-551G24.2, SLC7A1, GRHL2, BRAP, RSL24D1P3, RP11-161H23.10, RP11-487I5.4, RP11-627K11.3, ZNF93, EDARADD, SENP1,
RP11-247I13.6, RPL36AP15, ATP6V0A2, FZD5, VN1R81P, RP5-864K19.6, BRPF3, RFWD3, RP11-567G24.1, CDC6, BTF3L4, HASPIN, TBL1Y, RP11-95J11.1, PABPC1P1, CGA, ATP5MFP6, RP11-90D4.4, CEP72, SGPL1, AC009014.3, CACNG4, STOX1, BMPER, AJUBA,
PSMC3IP, NBR2, CASP2, PROM1, RPS6P25, RP11-792A8.3, LRIG3, RP11-357G3.2, NUCLEOLINP1, ZNF415P1, RP11-589M4.4, SLC7A3, AFF2, SYT10, TOX3, SPTSSB, FSHR, DCLRE1B, RP11-201O14.2, DLEU7, LOC102724560, MINAR1, ANKRD61, SHMT2, RP11-139K1.2,
RFC3, ZSWIM6, SRSF3, NOP56P3, UGT3A2, CSRNP2, ALG8, NCAPH, GINS1, CAPN13, PRKD1, CTCF, PSTPIP2, NPM1P43, PSPC1, ZNF571, AC008264.4, PPP1R10, RP11-175P13.3, SCAF4, FAM89A, DPY19L2P5, NKAIN1, NUP214, SAP130,
E2F8, CSRP2, RP4-800M22.2, KB-1907C4.2, RP11-357G3.1, ST8SIA3, SLC17A8, SALL1, RP11-330L19.2, SINHCAF, RP11-533K9.3, SETP10, KIF4A, C1orf226, DTL, RIOK1, AMER3, TSEN15P2, NIPAL4, MARS1, OR7E7P, POLE, FBXL14, KMT2D, ZNF134,
RAB25, SLBP, ARHGAP19-SLIT1, CDCA3, AACSP1, CDC25A, AC021876.4, PHB1P19, MTND2P40, YPEL5P2, DGKK, CHEK1, CGN, MCM10, HIC2, LYPD6B, POM121C, P2RY6, DADB-127H9.10, PSAT1, FLRT3, RP11-427P5.3, CBX5, MAT2A, PHC1P1,
ZNF695, ZNF280B, CDC45, PSTK, NR6A1, RFC5, EXO1, EPHB2, DUSP6, AUNIP, ELOF1, NOS1AP, SLC16A9, KANSL2, SP1, PNN, TPM3P9, SRSF2, SPDL1, CSE1L, GGT3P, CYB5R2, RMI2, DDIAS, SMARCD1,
ESPL1, URB2, MRPL53P1, AAAS, RP11-167N24.3, RNF34, EP400, CCDC77, MAK, TAC3, ESRP1, TMPRSS13, PAICS, MASTL, CCNB2, SLC10A5, TIMELESS, ADAMTS18, POLR3B, RAN, RPS12P27, ZC4H2, SEPTIN3, ASIC1, DUSP12,
PCNPP1, NCAPD2P1, CTC-260E6.7, MREG, ETV5, CHST11, MYBL2, ODC1, SERPINB2, SLC25A39P1, TMEM88, RNFT2, RPL6, PCDH7, RP11-201O14.1, DDX18, MASP2, ALX1, RAD54L, FRS2, RPL7P25, CTA-331F8.1, SGCZ, LAMA1, CTTNBP2,
EZH2, SPRY4, CPAP, AC007394.3, H2AZP4, CACNA1F, NUP50, CNOT1, RP11-155G14.5, NUCLEOLIN, DGCR8, VANGL2, ZNF92, LRRC4, HJURP, ORC1, FKBP1AP2, RP11-173M1.5, STIL, PCK2, RP5-967N21.7, ASS1P12, YTHDF1, FIRRM, CYP2T1P

Transcription factor: NPAS4 (neuronal PAS domain protein 4)
